# protein modification by small protein removal

Organism: Homo sapiens
Source: Harmonizome dataset GO Biological Process Annotations 2025
Set type: biological process
Association: gene-biological process associations from curated gene annotations
Measurement: association by literature curation

A protein modification process in which one or more covalently attached groups of a small protein, such as ubiquitin or a ubiquitin-like protein, are removed from a target protein. (Gene Ontology, GO_0070646)

Genes (82):
ATXN3, ATXN3L, BRCC3, CDK1, COPS2, COPS3, COPS4, COPS5, COPS6, COPS7A, COPS7B, COPS8, CYLD, GPS1, HINT1, JOSD1, JOSD2, MAGI1, OTUB1, OTUB2, OTUD3, OTUD5, OTUD6B, OTUD7A, OTUD7B,
OTULINL, PRKN, PSMD14, SENP1, SENP2, SENP3, SENP5, SENP6, SENP7, SENP8, STAMBP, STAMBPL1, TNFAIP3, TOR1A, UCHL1, UCHL3, UCHL5, USP1, USP11, USP12, USP13, USP15, USP17L2, USP18, USP19,
USP2, USP20, USP21, USP22, USP24, USP25, USP27X, USP28, USP30, USP32, USP33, USP34, USP36, USP37, USP4, USP42, USP44, USP45, USP46, USP47, USP49, USP5, USP50, USP6, USP7,
USP8, USP9X, USP9Y, USPL1, VCPIP1, ZC3H12A, ZRANB1

Link: http://amigo.geneontology.org/amigo/term/GO:0070646
